Organism: Homo sapiens
Source: Human Phenotype Ontology gene annotations

Genes with this phenotype in their diseases (6):
- CFAP45 (cilia and flagella associated protein 45): visceral heterotaxy 11 (OMIM:619608, 1/3)
- POLR1A (RNA polymerase I subunit A): acrofacial dysostosis Cincinnati type (OMIM:616462, 1/1)
- GCSH (glycine cleavage system protein H): multiple mitochondrial dysfunctions syndrome 7 (OMIM:620423, 1/1)
- CRELD1 (CRELD disulfide isomerase 1): atrioventricular septal defect, susceptibility to, 2 (OMIM:606217, 3/3)
- IFT27 (intraflagellar transport 27): Bardet-Biedl syndrome 19 (OMIM:615996, 1/1)
- DOHH (deoxyhypusine hydroxylase): neurodevelopmental disorder with microcephaly, cerebral atrophy, and visual impairment (OMIM:620066, 1/5)

Genes in whose patients this phenotype was looked for and not seen (1):
- FRYL (FRY like transcription coactivator): Pan-Chung-Bellen syndrome (OMIM:621049, 0/1)

Phenotype: Partial atrioventricular canal defect
A specific combination of heart defects including a primum atrial septal defect and cleft anterior mitral valve leaflet. There is not an inlet ventricular septal defect present. There are two valve annuluses and two valve orifices.
Identifier: HP:0011577
Synonyms: Incomplete atrioventricular septal defect; Incomplete AVSD; Partial atrioventricular septal defect; Partial AVC defect; Partial AVSD; PAVSD
Parent terms: is a Atrioventricular canal defect
